# Autosomal recessive optic atrophy, OPA7 type

Organism: Homo sapiens
Source: Orphanet rare diseases and associated genes

A rare, syndromic, hereditary optic neuropathy disorder characterized by early-onset, severe, progressive visual impairment, optic disc pallor and central scotoma, variably associated with dyschromatopsia, auditory neuropathy (e.g. mild progressive sensorineural hearing loss), sensorimotor axonal neuropathy and, occasionally, moderate hypertrophic cardiomyopathy.

Associated genes (1):
- TMEM126A (transmembrane protein 126A): disease-causing germline mutation(s), PMID:19327736 PMID:22815638

Identifier: ORPHA:227976
Parent terms: is a Mitochondrial oxidative phosphorylation disorder with no known mechanism; is a Syndromic hereditary optic neuropathy
